Organism: Mus musculus
Source: Enrichr library MGI Mammalian Phenotype Level 4 2024
Set type: genes associated with a phenotype
Resource: http://www.informatics.jax.org/

Genes (18):
Cap2, Ctcf, Ergic3, Foxm1, Hcfc1, Hey2, Hgsnat, Klf3, Mospd3, Myh10, Nipbl, Nprl3, Opa3, Pikfyve, Plxnd1, Srsf5, Thap11, Xirp1

Set: Abnormal Ventricle Myocardium Morphology MP:0010499
